# female gonad development (GO:0008585)

Organism: Drosophila melanogaster
Source: FlyEnrichr library GO Biological Process GeneRIF Predicted zscore
Set type: genes predicted for the term from their co-expression with genes already linked to it

Genes (20):
fz, Dg, dlp, sd, DCP2, AGO1, emc, Psi, mirr, fz2, vn, Nrx-IV, CtBP, Lam, shg, Wnt5, ed, Src42A, pon, Tollo
